MAP kinase tyrosine/serine/threonine phosphatase activity
Candida tropicalis MYA-3404, Gene Ontology annotations

Catalysis of the reaction: MAP kinase serine/threonine/tyrosine phosphate + H2O = MAP kinase serine/threonine/tyrosine + phosphate.

Identifier: GO:0017017
Synonyms: dual-specificity MAP kinase phosphatase activity
Parent terms: is a protein tyrosine/serine/threonine phosphatase activity; is a MAP kinase phosphatase activity
Aspect: molecular function
Evidence codes: IEA electronic annotation

Genes annotated directly (1):
- CPP1 (tyrosine/serine/threonine protein phosphatase): enables, IEA
